Disease: hyperthyroidism
Species: Danio rerio
Database: Alliance of Genome Resources disease annotations
Description: A thyroid gland disease that involves an over production of thyroid hormone.
Identifier: DOID:7998
Synonyms: hyperthyroid; overactive thyroid; primary hyperthyroidism
Parent terms: is a thyroid gland disease
Child terms with annotated genes: nonautoimmune hyperthyroidism (1); familial gestational hyperthyroidism (1); selective pituitary thyroid hormone resistance (1); Graves' disease (74); thyrotoxicosis (2)
Evidence codes: IEA electronic annotation; TAS traceable author statement

Associated genes (67):
- adipoqa (adiponectin, C1Q and collagen domain containing, a): marker via orthology, IEA based on Adipoq (Rno)
- adipoqb (adiponectin, C1Q and collagen domain containing, b): marker via orthology, IEA based on Adipoq (Rno)
- anxa1a (annexin A1a): marker via orthology, IEA based on Anxa1 (Rno)
- anxa1b (annexin A1b): marker via orthology, IEA based on Anxa1 (Rno)
- anxa1c (annexin A1c): marker via orthology, IEA based on Anxa1 (Rno)
- anxa1d (annexin A1d): marker via orthology, IEA based on Anxa1 (Rno)
- anxa2a (annexin A2a): marker via orthology, IEA based on Anxa2 (Rno)
- anxa2b (annexin A2b): marker via orthology, IEA based on Anxa2 (Rno)
- anxa5a (annexin A5a): marker via orthology, IEA based on Anxa5 (Rno)
- anxa5b (annexin A5b): marker via orthology, IEA based on Anxa5 (Rno)
- apoa1a (apolipoprotein A1a): implicated via orthology, IEA based on Apoa1 (Rno)
- apoa1b (apolipoprotein A1b): implicated via orthology, IEA based on Apoa1 (Rno)
- bdh1 (3-hydroxybutyrate dehydrogenase 1): marker via orthology, IEA based on Bdh1 (Rno)
- cab39 (calcium binding protein 39): marker via orthology, IEA based on Cab39 (Rno)
- casp3a (caspase 3, apoptosis-related cysteine peptidase a): marker via orthology, IEA based on Casp3 (Rno)
- casp3b (caspase 3, apoptosis-related cysteine peptidase b): marker via orthology, IEA based on Casp3 (Rno)
- cat (catalase): marker via orthology, IEA based on Cat (Rno)
- cp (ceruloplasmin): marker via orthology, IEA based on Cp (Rno)
- cs (citrate synthase): implicated via orthology, IEA based on Cs (Rno)
- ctsl.1 (cathepsin L.1): marker via orthology, IEA based on Ctsl (Rno)
- ctsla (cathepsin La): marker via orthology, IEA based on Ctsl (Rno)
- ctslb.4 (ctslb.4): marker via orthology, IEA based on Ctsl (Rno)
- gpx1a (glutathione peroxidase 1a): implicated via orthology, IEA based on Gpx1 (Rno)
- gpx1b (glutathione peroxidase 1b): implicated via orthology, IEA based on Gpx1 (Rno)
- gsr (glutathione-disulfide reductase): marker via orthology, IEA based on Gsr (Rno)
- hmox1a (heme oxygenase 1a): marker via orthology, IEA based on Hmox1 (Rno)
- igf1ra (insulin like growth factor 1a receptor): marker via orthology, IEA based on Igf1r (Rno)
- igf1rb (insulin like growth factor 1b receptor): marker via orthology, IEA based on Igf1r (Rno)
- il10 (interleukin 10): marker via orthology, IEA based on Il10 (Rno)
- mb (myoglobin): marker via orthology, IEA based on Mb (Rno)
- mcm7 (minichromosome maintenance complex component 7): marker via orthology, IEA based on Mcm7 (Rno)
- mhc2d8.45b1 (major histocompatibility complex class II d8.45b1): implicated via orthology, IEA based on HLA-DQB1 (Hsa)
- mhc2dab (major histocompatibility complex class II DAB gene): implicated via orthology, IEA based on HLA-DQB1 (Hsa)
- mhc2dbb (major histocompatibility complex class II DBB gene): implicated via orthology, IEA based on HLA-DQB1 (Hsa)
- mhc2dcb (major histocompatibility complex class II DCB gene): implicated via orthology, IEA based on HLA-DQB1 (Hsa)
- mhc2dgb (major histocompatibility complex class II DGB gene): implicated via orthology, IEA based on HLA-DQB1 (Hsa)
- mthfr (methylenetetrahydrofolate reductase (NAD(P)H)): marker via orthology, IEA based on Mthfr (Rno)
- pcsk1 (proprotein convertase subtilisin/kexin type 1): marker via orthology, IEA based on Pcsk1 (Rno)
- ppargc1a (peroxisome proliferator-activated receptor gamma, coactivator 1 alpha): marker via orthology, IEA based on Ppargc1a (Rno)
- serpina7 (serpin peptidase inhibitor, clade A (alpha-1 antiproteinase, antitrypsin), member 7): marker via orthology, IEA based on Serpina7 (Rno)
- serpine1 (serpin peptidase inhibitor, clade E (nexin, plasminogen activator inhibitor type 1), member 1): marker via orthology, IEA based on SERPINE1 (Hsa)
- si:ch211-186e20.7 (si:ch211-186e20.7): marker via orthology, IEA based on Serpina7 (Rno)
- si:dkey-239j18.2 (si:dkey-239j18.2): marker via orthology, IEA based on Ctsl (Rno)
- slc34a1b (solute carrier family 34 member 1b): marker via orthology, IEA based on Slc34a1 (Rno)
- slc9a1a (solute carrier family 9 member A1a): marker via orthology, IEA based on Slc9a1 (Rno)
- slc9a1b (solute carrier family 9 member A1b): marker via orthology, IEA based on Slc9a1 (Rno)
- sod1 (superoxide dismutase 1, soluble): implicated via orthology, IEA based on Sod1 (Rno)
- stk11 (serine/threonine kinase 11): marker via orthology, IEA based on Stk11 (Rno)
- tshr (thyroid stimulating hormone receptor): implicated, TAS (b1071) PMID:28884682
- ucp3 (uncoupling protein 3): marker via orthology, IEA based on Ucp3 (Rno)
- ugt1a4 (UDP glucuronosyltransferase 1 family, polypeptide A4): marker via orthology, IEA based on Ugt1a1 (Rno)
- ugt1a5 (UDP glucuronosyltransferase 1 family, polypeptide A5): marker via orthology, IEA based on Ugt1a1 (Rno)
- ugt1a7 (UDP glucuronosyltransferase 1 family, polypeptide A7): marker via orthology, IEA based on Ugt1a1 (Rno)
- ugt1b1 (UDP glucuronosyltransferase 1 family, polypeptide B1): marker via orthology, IEA based on Ugt1a1 (Rno)
- ugt1b2 (UDP glucuronosyltransferase 1 family, polypeptide B2): marker via orthology, IEA based on Ugt1a1 (Rno)
- ugt1b3 (UDP glucuronosyltransferase 1 family, polypeptide B3): marker via orthology, IEA based on Ugt1a1 (Rno)
- ugt1b4 (UDP glucuronosyltransferase 1 family, polypeptide B4): marker via orthology, IEA based on Ugt1a1 (Rno)
- ugt1b5 (UDP glucuronosyltransferase 1 family, polypeptide B5): marker via orthology, IEA based on Ugt1a1 (Rno)
- ugt1b7 (UDP glucuronosyltransferase 1 family, polypeptide B7): marker via orthology, IEA based on Ugt1a1 (Rno)
- vim (vimentin): marker via orthology, IEA based on Vim (Rno)
- viml (vimentin like): marker via orthology, IEA based on Vim (Rno)
- zgc:113828 (zgc:113828): marker via orthology, IEA based on Serpina7 (Rno)
- zgc:174153 (zgc:174153): marker via orthology, IEA based on Ctsl (Rno)
- zgc:174154 (zgc:174154): marker via orthology, IEA based on Ctsl (Rno)
- zgc:174259 (zgc:174259): marker via orthology, IEA based on Serpina7 (Rno)
- zgc:174260 (zgc:174260): marker via orthology, IEA based on Serpina7 (Rno)
- zgc:174855 (zgc:174855): marker via orthology, IEA based on Ctsl (Rno)

Further genes annotated to more specific terms (62):
adrb2a, adrb2b, c4b, cahz, ccl38.1, ccl38.6, cd28, cd40, cd40lg, cyp1a, dnmt1, esr2a, esr2b, fas, fkbp1b, gc, gstp1.1, gstp1.2, icam3, ifng1, ifng1r, igf1, il13, il17a/f1, il17a/f3,
il1b, il1fma, il23r, il6, il6r, itgb3a, itgb3b, kif1aa, kif1ab, lta, mhc1uba, mhc1uma, mhc1zba, mhc1zca, mhc1zda, mhc1zea, mhc1zfa, mhc1zja, mhc2daa, mhc2dga, mt-cyb, ogg1, pparg, ptpn22, si:busm1-194e12.8,
slc25a16, slc25a42, tg, thrb, tnfa, tnfb, tp53, vdra, vdrb, vegfaa, vegfab, zgc:123107
